decreased U2 snRNP binding
Schizosaccharomyces pombe, PomBase single-locus phenotype annotations

A molecular function phenotype in which U2 snRNP binding by a gene product is decreased. The affected gene product may be encoded by the mutated gene, or by a different gene.

Identifier: FYPO:0003636
Synonyms: reduced U2 snRNP binding
Parent terms: is a decreased protein-protein interaction; is a abnormal ribonucleoprotein complex binding

Genes whose perturbation gives this phenotype (1):
- prp11 (ATP-dependent RNA helicase Prp11): prp11-deltaC (partial_amino_acid_deletion, Not assayed or wild type, gel electrophoresis) PMID:14713954
